N-acylneuraminate cytidylyltransferase activity (GO:0008781)
Homo sapiens, miEAA, GO Annotations indirect mature

microRNAs (6):
hsa-miR-324-5p, hsa-miR-375-3p, hsa-miR-320a-3p, hsa-miR-34a-5p, hsa-miR-320b, hsa-miR-421
